metoprolol pharmacodynamics pathway
Homo sapiens, Rat Genome Database Pathway Ontology annotations

The pathway of metoprolol-target interaction and of the biochemical or physiological responses to drug. The drug is a selective antagonist of beta adrenergic type 1 receptor. Genetic variations can cause differences in the response of the organism to the drug.

Identifier: PW:0001930
Parent terms: is a metoprolol drug pathway
Evidence codes: EXP inferred from experiment

Genes annotated directly: EXP from SMPDB (60):
- ABCC8 (ATP binding cassette subfamily C member 8)
- ABCC9 (ATP binding cassette subfamily C member 9)
- ADRB1 (adrenoceptor beta 1)
- AGTR1 (angiotensin II receptor type 1)
- ALG10B (ALG10 alpha-1,2-glucosyltransferase B)
- ATP1A1 (ATPase Na+/K+ transporting subunit alpha 1)
- ATP1A2 (ATPase Na+/K+ transporting subunit alpha 2)
- ATP1A3 (ATPase Na+/K+ transporting subunit alpha 3)
- ATP1A4 (ATPase Na+/K+ transporting subunit alpha 4)
- ATP1B1 (ATPase Na+/K+ transporting subunit beta 1)
- ATP1B2 (ATPase Na+/K+ transporting subunit beta 2)
- ATP1B3 (ATPase Na+/K+ transporting subunit beta 3)
- ATP1B4 (ATPase Na+/K+ transporting family member beta 4)
- ATP2A2 (ATPase sarcoplasmic/endoplasmic reticulum Ca2+ transporting 2)
- CACNA1C (calcium voltage-gated channel subunit alpha1 C)
- CACNA1G (calcium voltage-gated channel subunit alpha1 G)
- CACNA1H (calcium voltage-gated channel subunit alpha1 H)
- CACNA2D2 (calcium voltage-gated channel auxiliary subunit alpha2delta 2)
- CACNB1 (calcium voltage-gated channel auxiliary subunit beta 1)
- CALM1 (calmodulin 1)
- CHRM2 (cholinergic receptor muscarinic 2)
- DLG1 (discs large MAGUK scaffold protein 1)
- FXYD2 (FXYD domain containing ion transport regulator 2)
- HCN4 (hyperpolarization activated cyclic nucleotide gated potassium channel 4)
- ITPR1 (inositol 1,4,5-trisphosphate receptor type 1)
- KCNA5 (potassium voltage-gated channel subfamily A member 5)
- KCND3 (potassium voltage-gated channel subfamily D member 3)
- KCNE1 (potassium voltage-gated channel subfamily E regulatory subunit 1)
- KCNE2 (potassium voltage-gated channel subfamily E regulatory subunit 2)
- KCNH2 (potassium voltage-gated channel subfamily H member 2)
- KCNIP2 (potassium voltage-gated channel interacting protein 2)
- KCNJ11 (potassium inwardly rectifying channel subfamily J member 11)
- KCNJ2 (potassium inwardly rectifying channel subfamily J member 2)
- KCNJ3 (potassium inwardly rectifying channel subfamily J member 3)
- KCNJ4 (potassium inwardly rectifying channel subfamily J member 4)
- KCNJ5 (potassium inwardly rectifying channel subfamily J member 5)
- KCNJ8 (potassium inwardly rectifying channel subfamily J member 8)
- KCNK1 (potassium two pore domain channel subfamily K member 1)
- KCNQ1 (potassium voltage-gated channel subfamily Q member 1)
- MYLK (myosin light chain kinase)
- PLCB1 (phospholipase C beta 1)
- PLN (phospholamban)
- PRKACA (protein kinase cAMP-activated catalytic subunit alpha)
- PRKAR1A (protein kinase cAMP-dependent type I regulatory subunit alpha)
- RYR2 (ryanodine receptor 2)
- SCN5A (sodium voltage-gated channel alpha subunit 5)
- SLC8A1 (solute carrier family 8 member A1)
- SNTA1 (syntrophin alpha 1)
- SNTB1 (syntrophin beta 1)
- SNTB2 (syntrophin beta 2)
- TNNC1 (troponin C1, slow skeletal and cardiac type)
- TNNC2 (troponin C2, fast skeletal type)
- TNNI1 (troponin I1, slow skeletal type)
- TNNI2 (troponin I2, fast skeletal type)
- TNNI3 (troponin I3, cardiac type)
- TNNT1 (troponin T1, slow skeletal type)
- TNNT2 (troponin T2, cardiac type)
- TNNT3 (troponin T3, fast skeletal type)
- TPM1 (tropomyosin 1)
- TPM2 (tropomyosin 2)
